Relations of Homo sapiens GPR75 in curated interaction databases, through Pathway Commons

GPR75 interacts with CENPV (HPRD) [PMID 11714725]; ELP1 (HPRD) [PMID 11714725]; ELP2 (HPRD) [PMID 11714725]; ELP4 (HPRD) [PMID 11714725]; H3C13 (HPRD) [PMID 11714725]; H3C14 (HPRD) [PMID 11714725]; H3C15 (HPRD) [PMID 11714725]; MAPK14 (HPRD) [PMID 11714725]; POLR2A (HPRD) [PMID 11714725]; SMAD1 (HPRD) [PMID 15761153]; SMURF1 (HPRD) [PMID 15761153].